TTBK1 (Homo sapiens): relations recorded in curated interaction databases

TTBK1 interacts with ACSF3 (BioGRID) [PMID 33961781]; ACSL3 (IntAct/BioGRID) [PMID 30021884]; ANK3 (BioGRID) [PMID 33961781]; APPBP2 (BioGRID) [PMID 33961781]; ATG3 (BioGRID) [PMID 33961781]; CDK5R1 (HPRD) [PMID 7556643]; CSN1S1 (HPRD) [PMID 7556643]; CUL4B (BioGRID) [PMID 30945288]; DLST (IntAct/BioGRID) [PMID 29128334]; FBXW8 (BioGRID) [PMID 31343991]; GABARAP (BioGRID) [PMID 33961781]; GABARAPL1 (BioGRID) [PMID 33961781]; GABARAPL2 (BioGRID) [PMID 17353931, 33961781]; HEATR1 (IntAct/BioGRID) [PMID 17353931]; HNRNPC (IntAct/BioGRID) [PMID 30021884]; KDM3A (BioGRID) [PMID 33961781]; MAGI2 (BioGRID) [PMID 26344197]; MAP2 (HPRD) [PMID 7556643]; MAPRE1 (BioGRID) [PMID 33961781]; MAPRE3 (BioGRID) [PMID 33961781]; MAPT (BioGRID) [PMID 16923168]; NUP205 (BioGRID) [PMID 17353931]; RPL11 (BioGRID) [PMID 35073964]; TTBK2 (BioGRID) [PMID 17353931, 33961781]; TUBB (HPRD) [PMID 7556643].
TTBK1 interacts with TXNIP (BioGRID) [PMID 31669268]; YWHAG (IntAct/BioGRID) [PMID 30021884].